# CST complex

Organism: Mus musculus
Source: Gene Ontology annotations
Aspect: cellular component
Evidence codes: IBA biological aspect of ancestor; IDA direct assay; IEA electronic annotation; ISO sequence orthology

A complex formed by the association of Cdc13 (CTC1 in mammals) with Stn1 in yeast (OBFC1 in mammals) and Ten1 protein (also TEN1 in mammals) with single-stranded telomeric DNA. The CST complex plays a role in telomere protection.

Genes annotated directly (3):
- Ctc1 (CTS telomere maintenance complex component 1): part of, IDA PMID:19854130; IBA; IEA; ISO
- Stn1 (STN1, CST complex subunit): part of, IDA PMID:19854130; IEA; IBA; ISO
- Ten1 (TEN1 telomerase capping complex subunit): part of, IDA PMID:19854130; IEA; IBA; ISO

Identifier: GO:1990879
Parent terms: is a nuclear telomere cap complex
